TFIIH-class transcription factor complex binding
Sus scrofa, Gene Ontology annotations

Binding to a general RNA polymerase II transcription factor belonging to the TFIIH complex, one of the factors involved in formation of the preinitiation complex (PIC) by RNA polymerase II.

Identifier: GO:0001097
Synonyms: TFIIH-class transcription factor binding
Parent terms: is a RNA polymerase II general transcription initiation factor binding
Aspect: molecular function
Evidence codes: IBA biological aspect of ancestor; IEA electronic annotation

Genes annotated directly (3):
- GTF2E2 (general transcription factor IIE subunit 2): contributes to, IBA
- LOC102165761 (heterogeneous nuclear ribonucleoprotein U): enables, IEA
- TAF7 (TATA-box binding protein associated factor 7): enables, IEA
